# phosphatidylinositol-4,5-bisphosphate 3-kinase activity (GO:0046934)

Organism: Homo sapiens
Source: miEAA, GO Annotations indirect mature

microRNAs (149):
- hsa-let-7i-5p
- hsa-miR-1-3p
- hsa-miR-101-3p
- hsa-miR-10a-5p
- hsa-miR-10b-5p
- hsa-miR-1183
- hsa-miR-1207-3p
- hsa-miR-1224-3p
- hsa-miR-124-3p
- hsa-miR-1257
- hsa-miR-125a-3p
- hsa-miR-125a-5p
- hsa-miR-125b-5p
- hsa-miR-126-3p
- hsa-miR-127-3p
- hsa-miR-1276
- hsa-miR-1277-5p
- hsa-miR-130a-3p
- hsa-miR-130b-3p
- hsa-miR-130b-5p
- hsa-miR-139-5p
- hsa-miR-142-3p
- hsa-miR-148b-3p
- hsa-miR-150-5p
- hsa-miR-155-5p
- hsa-miR-17-5p
- hsa-miR-182-5p
- hsa-miR-186-3p
- hsa-miR-190a-3p
- hsa-miR-196b-5p
- hsa-miR-19a-3p
- hsa-miR-203a-3p
- hsa-miR-20b-3p
- hsa-miR-21-5p
- hsa-miR-2117
- hsa-miR-212-5p
- hsa-miR-218-1-3p
- hsa-miR-22-3p
- hsa-miR-26a-5p
- hsa-miR-26b-5p
- hsa-miR-27a-3p
- hsa-miR-29b-3p
- hsa-miR-301a-3p
- hsa-miR-301b-3p
- hsa-miR-3124-3p
- hsa-miR-3125
- hsa-miR-3163
- hsa-miR-329-3p
- hsa-miR-335-5p
- hsa-miR-339-5p
- hsa-miR-34a-5p
- hsa-miR-3606-5p
- hsa-miR-362-3p
- hsa-miR-3666
- hsa-miR-3689a-5p
- hsa-miR-3689b-5p
- hsa-miR-3689e
- hsa-miR-3689f
- hsa-miR-371a-5p
- hsa-miR-371b-5p
- hsa-miR-372-5p
- hsa-miR-373-3p
- hsa-miR-373-5p
- hsa-miR-375-3p
- hsa-miR-378a-5p
- hsa-miR-3916
- hsa-miR-3934-5p
- hsa-miR-3941
- hsa-miR-410-3p
- hsa-miR-422a
- hsa-miR-4277
- hsa-miR-4280
- hsa-miR-4295
- hsa-miR-4311
- hsa-miR-4424
- hsa-miR-4454
- hsa-miR-454-3p
- hsa-miR-4679
- hsa-miR-4682
- hsa-miR-4753-3p
- hsa-miR-4757-5p
- hsa-miR-4789-3p
- hsa-miR-4789-5p
- hsa-miR-4790-3p
- hsa-miR-490-5p
- hsa-miR-5011-5p
- hsa-miR-511-3p
- hsa-miR-518a-5p
- hsa-miR-519a-3p
- hsa-miR-519b-3p
- hsa-miR-519c-3p
- hsa-miR-520g-3p
- hsa-miR-520h
- hsa-miR-544a
- hsa-miR-548a-3p
- hsa-miR-548a-5p
- hsa-miR-548ab
- hsa-miR-548ad-5p
- hsa-miR-548ae-5p
- hsa-miR-548ak
- hsa-miR-548am-5p
- hsa-miR-548ap-5p
- hsa-miR-548aq-5p
- hsa-miR-548ar-3p
- hsa-miR-548ar-5p
- hsa-miR-548as-5p
- hsa-miR-548au-5p
- hsa-miR-548ay-5p
- hsa-miR-548az-3p
- hsa-miR-548b-5p
- hsa-miR-548bb-5p
- hsa-miR-548c-5p
- hsa-miR-548d-5p
- hsa-miR-548e-3p
- hsa-miR-548f-3p
- hsa-miR-548g-3p
- hsa-miR-548h-5p
- hsa-miR-548i
- hsa-miR-548j-5p
- hsa-miR-548n
- hsa-miR-548o-5p
- hsa-miR-548w
- hsa-miR-548y
- hsa-miR-5580-3p
- hsa-miR-5582-3p
- hsa-miR-559
- hsa-miR-5680
- hsa-miR-583
- hsa-miR-603
- hsa-miR-6073
- hsa-miR-6124
- hsa-miR-616-5p
- hsa-miR-6508-5p
- hsa-miR-6744-3p
- hsa-miR-6778-3p
- hsa-miR-6787-3p
- hsa-miR-6790-3p
- hsa-miR-6809-3p
- hsa-miR-6813-3p
- hsa-miR-6821-3p
- hsa-miR-6830-5p
- hsa-miR-6859-5p
- hsa-miR-6878-3p
- hsa-miR-7-5p
- hsa-miR-764
- hsa-miR-8067
- hsa-miR-8077
- hsa-miR-8485
- hsa-miR-921
